Organism: Homo sapiens
Source: Enrichr library Rummagene signatures
Set type: gene sets mined from supplementary tables of open-access papers
Resource: https://rummagene.com/

Labelled down (20):
ACER3 ADAMTSL4 ANLN ARHGAP23 AXL BNC1 CCND1 CXCL16 NTN4 PLAU PLOD2 PPP2R2B PRKCH PTPN14 RRM2 SLC1A1 SUSD4 TINAGL1 UGT1A6 VWA1

Gene set: PMC8346236-NIHMS1724355-supplement-6.xlsx-mAEC Down genes-Tead peaks-Unnamed 4
Study: PMC8346236
